MIR30C1 (Homo sapiens): relations recorded in curated interaction databases

MIR30C1 interacts with AGO2 (BioGRID) [PMID 31527801].